Organism: Rattus norvegicus
Source: Rat Genome Database disease ontology annotations
Evidence codes: ISO sequence orthology

Genes annotated directly (1):
- Klf1 (KLF transcription factor 1): ISO from OMIM; ISO from ClinVar PMID:18487511

Disease: congenital dyserythropoietic anemia type IVb
A congenital dyserythropoietic anemia characterized by neonatal jaundice, hyperbilirubinemia, and severe congenital hemolytic anemia requiring transfusionn and that has material basis in homozygous or compound heterozygous mutation in the KLF1 gene on chromosome 19p13.13.
Identifier: DOID:0051002
Synonyms: CDAN4B; CDA, type IVb
Parent terms: is a congenital dyserythropoietic anemia
